GO term: siRNA binding
Species: Xenopus tropicalis
Database: Gene Ontology annotations
Description: Binding to a small interfering RNA, a 21-23 nucleotide RNA that is processed from double stranded RNA (dsRNA) by an RNAse enzyme.
Identifier: GO:0035197
Synonyms: small interfering RNA binding
Parent terms: is a regulatory RNA binding
Aspect: molecular function
Evidence codes: IBA biological aspect of ancestor; IEA electronic annotation; ISS sequence or structural similarity

Genes annotated directly (6):
- ago2 (argonaute 2, RISC catalytic component): enables, ISS; IEA
- arb2a (ARB2 cotranscriptional regulator A): contributes to, IBA
- fam172b (family with sequence similarity 172 member B): contributes to, IBA
- fmr1 (fragile X messenger ribonucleoprotein 1): enables, ISS
- prkra (protein activator of interferon induced protein kinase EIF2AK2): enables, IBA
- tarbp2 (TARBP2 subunit of RISC loading complex): enables, IEA
